# purine nucleobase salvage (GO:0043096)

Organism: Danio rerio
Source: FishEnrichr library GO Biological Process 2018
Set type: genes annotated to a Gene Ontology biological process

Genes (10):
zgc:174895, aprt, ada, ada2b, hprt1l, mapda, prtfdc1a, hprt1, prtfdc1b, ada2a
